endothelial cell activation
Sus scrofa, Gene Ontology annotations

The change in morphology and behavior of an endothelial cell resulting from exposure to a cytokine, chemokine, cellular ligand, or soluble factor.

Identifier: GO:0042118
Parent terms: is a cell activation
Child terms with annotated genes: endothelial cell activation involved in immune response (1)
Aspect: biological process
Evidence codes: IEA electronic annotation; ISS sequence or structural similarity

Genes annotated directly (4):
- HOXA9 (homeobox A9): involved in, IEA
- PPIA (peptidylprolyl isomerase A): involved in, ISS; IEA
- TGFBR1 (transforming growth factor beta receptor 1): involved in, ISS
- SMAD4 (SMAD family member 4): involved in, IEA

Further genes annotated to more specific terms (1):
- TCIM (transcriptional and immune response regulator)
